# UDP-glucuronate biosynthetic process

Organism: Gallus gallus
Source: Gene Ontology annotations
Aspect: biological process
Evidence codes: IEA electronic annotation; ISS sequence or structural similarity

The chemical reactions and pathways resulting in the formation of UDP-glucuronate, a substance composed of glucuronic acid in glycosidic linkage with uridine diphosphate.

Genes annotated directly (1):
- UGDH (UDP-glucose 6-dehydrogenase): involved in, IEA; ISS

Identifier: GO:0006065
Synonyms: UDP-glucuronate anabolism; UDP-glucuronate biosynthesis; UDP-glucuronate formation; UDP-glucuronate synthesis
Parent terms: is a nucleotide-sugar biosynthetic process; is a carboxylic acid biosynthetic process; is a UDP-glucuronate metabolic process
